melanocyte cell line
Homo sapiens, TISSUES (Jensen lab), knowledge channel; confidence from 1 to 5

Identifier: BTO:0003183
Child terms with annotated genes: HEMn cell (3)
Aspect: BrendaTissueOBO

Genes annotated directly (3):
- CCDC89 (coiled-coil domain containing 89): confidence 4, UniProtKB-RC
- RRM2 (ribonucleotide reductase regulatory subunit M2): confidence 4, UniProtKB-RC
- SLC17A9 (solute carrier family 17 member 9): confidence 4, UniProtKB-RC
